Hypopigmented macule
Homo sapiens, Human Phenotype Ontology gene annotations

A white or lighter patch of skin that may appear anywhere on the body and are caused by decreased skin pigmentation.

Identifier: HP:0020073
Parent terms: is a Macule
Child terms with annotated genes: Confetti-like hypopigmented macules (7); Hypomelanotic macule (8)

Genes with this phenotype in their diseases (13):
- ABCB6 (ATP binding cassette subfamily B member 6 (LAN blood group)): dyschromatosis universalis hereditaria 3 (OMIM:615402)
- ANKLE2 (ankyrin repeat and LEM domain containing 2): microcephaly 16, primary, autosomal recessive (OMIM:616681, 2/2)
- ENPP1 (ectonucleotide pyrophosphatase/phosphodiesterase 1): hypopigmentation-punctate palmoplantar keratoderma syndrome (OMIM:615522, 9/9)
- FANCC (FA complementation group C): Fanconi anemia complementation group C (OMIM:227645, 1/1)
- GPNMB (glycoprotein nmb): amyloidosis, primary localized cutaneous, 3 (OMIM:617920, 9/9)
- KRT5 (keratin 5): Dowling-Degos disease (ORPHA:79145, very rare)
- NF1 (neurofibromin 1): neurofibromatosis type 1 (OMIM:162200)
- OSBPL2 (oxysterol binding protein like 2): dyschromatosis, ichthyosis, deafness, and atopic disease (OMIM:621400, 1/1)
- PLEC (plectin): PLEC-related intermediate epidermolysis bullosa simplex without extracutaneous involvement (ORPHA:79401, frequent)
- POFUT1 (protein O-fucosyltransferase 1): Dowling-Degos disease (ORPHA:79145, very rare)
- POGLUT1 (protein O-glucosyltransferase 1): Dowling-Degos disease (ORPHA:79145, very rare)
- PSENEN (presenilin enhancer, gamma-secretase subunit): Dowling-Degos disease (ORPHA:79145, very rare)
- SPECC1L (sperm antigen with calponin homology and coiled-coil domains 1 like): Teebi hypertelorism syndrome 1 (OMIM:145420, 1/2)

Further genes annotated to more specific terms (10):
- MEN1 (menin 1)
- TSC1 (TSC complex subunit 1)
- CDKN2B (cyclin dependent kinase inhibitor 2B)
- DNAJC21 (DnaJ heat shock protein family (Hsp40) member C21)
- SASH1 (SAM and SH3 domain containing 1)
- CDKN1B (cyclin dependent kinase inhibitor 1B)
- NONO (non-POU domain containing octamer binding)
- IFNG (interferon gamma)
- KRT14 (keratin 14)
- TSC2 (TSC complex subunit 2)
